20188076-Table1
Homo sapiens, Harmonizome dataset GeneSigDB Published Gene Signatures

Study: PMID:20188076
Link: http://genesigdb.org/genesigdb/signaturedetail.jsp?signatureId=20188076-Table1
Set type: PubMedID
Association: gene-PubMedID associations by PubMedID of publication reporting gene signature
Measurement: association by data aggregation

Genes (26):
ABCG2, AHR, ATM, B2M, BCR, CASP10, CASP8, CASP9, CDKN1B, CDKN2D, DDIT3, FMO1, FMO4, GAPDH, GSTO1, HSPA1A, HSPA6, HSPH1, IGFBP6, NFKB1, NQO1, NR1I3, PRDX1, RXRB, SOD1,
SOD2
